dislocated radial head
Homo sapiens, Harmonizome dataset HPO Gene-Disease Associations

A dislocation of the head of the radius from its socket in the elbow joint. (Human Phenotype Ontology, HP_0003083)

Link: http://compbio.charite.de/hpoweb/showterm?id=HP:0003083
Set type: phenotype
Association: gene-phenotype associations by mapping disease genes to disease phenotypes
Measurement: association by data aggregation

Genes (20):
- ASXL1 (ASXL transcriptional regulator 1)
- ATR (ATR checkpoint kinase)
- B3GALT6 (beta-1,3-galactosyltransferase 6)
- CD96 (CD96 molecule)
- CHRNG (cholinergic receptor nicotinic gamma subunit)
- COL27A1 (collagen type XXVII alpha 1 chain)
- CREBBP (CREB binding lysine acetyltransferase)
- ERCC1 (ERCC excision repair 1, endonuclease non-catalytic subunit)
- FLNA (filamin A)
- GPC6 (glypican 6)
- GSC (goosecoid homeobox)
- IFITM5 (interferon induced transmembrane protein 5)
- KIF22 (kinesin family member 22)
- NIPBL (NIPBL cohesin loading factor)
- NOG (noggin)
- NOTCH2 (notch receptor 2)
- PRKAR1A (protein kinase cAMP-dependent type I regulatory subunit alpha)
- SCARF2 (scavenger receptor class F member 2)
- SKI (SKI proto-oncogene)
- TBX15 (T-box transcription factor 15)
